Organism: Homo sapiens
Source: Enrichr library DSigDB
Set type: genes related to a drug: targets, kinase assay hits, perturbation signatures and literature links
Resource: http://tanlab.ucdenver.edu/DSigDB/DSigDBv1.0/

Genes (15):
BRAF, ESR1, DDR1, MAPK9, NR1H4, YES1, RAF1, PPARG, MAPK14, HSPB1, AHR, MAPK11, MAPK12, TIE1, LCK

Set: Doramapimod TTD 00007708
